# ZNF366 (zinc finger protein 366) (part 1 of 3)

Organism: Homo sapiens
Source: GTRD 20.06
Method: at least one ChIP-seq meta-cluster of the factor in the promoter, -1000 to +100 bp from the transcription start site

Bound genes (6552):
A2M, AAAS, AACS, AAMDC, AATBC, ABCA15P, ABCB10, ABCB7, ABCB9, ABCC3, ABCC6, ABCD2, ABCF3, ABCG1, ABCG2, ABHD12, ABHD12B, ABHD16B, ABHD17B, ABHD18, ABI1, ABI3, ABR, ABRACL, ABTB1,
ABTB2, AC002091.1, AC002310.4, AC002550.1, AC002553.1, AC002558.3, AC003101.2, AC003102.1, AC003965.2, AC003991.1, AC004233.3, AC004257.1, AC004832.4, AC005162.2, AC005280.1, AC005342.1, AC005392.3, AC005479.2, AC005486.1, AC005614.1, AC005632.3, AC005786.2, AC005899.3, AC005972.1, AC005972.3,
AC006159.2, AC006449.2, AC006449.6, AC006504.7, AC006946.2, AC007220.1, AC007336.2, AC007349.1, AC007513.1, AC007563.2, AC007879.3, AC007881.2, AC007881.3, AC007991.2, AC007991.3, AC008060.2, AC008115.1, AC008406.3, AC008443.4, AC008572.1, AC008574.1, AC008622.2, AC008667.3, AC008738.1, AC009086.2,
AC009097.3, AC009097.4, AC009118.1, AC009126.1, AC009133.4, AC009163.6, AC009309.1, AC009522.1, AC009570.1, AC009686.1, AC009812.1, AC009831.1, AC009961.1, AC010761.2, AC010761.6, AC010997.2, AC010997.3, AC011450.1, AC011466.1, AC011466.3, AC011495.3, AC011498.1, AC011509.1, AC011611.2, AC011731.1,
AC011840.3, AC012358.3, AC012409.1, AC015660.2, AC015813.1, AC015871.4, AC016229.1, AC016735.1, AC016737.2, AC016738.1, AC016831.1, AC016876.3, AC016877.3, AC018553.1, AC018653.3, AC018730.1, AC018761.3, AC018926.2, AC019080.5, AC019131.1, AC019193.2, AC019254.2, AC019349.1, AC020656.2, AC020658.5,
AC020659.2, AC020743.3, AC020765.2, AC021739.5, AC022098.4, AC022182.1, AC022509.3, AC022784.6, AC022916.1, AC023389.1, AC023510.1, AC023813.1, AC024270.3, AC025154.1, AC025437.3, AC025580.3, AC025752.1, AC025822.2, AC025857.2, AC025918.1, AC026202.2, AC026347.1, AC026401.1, AC027088.2, AC034102.3,
AC034102.6, AC040963.1, AC048341.2, AC064801.1, AC064805.1, AC067817.2, AC068025.1, AC068389.2, AC068418.1, AC068491.3, AC069209.1, AC069213.1, AC069503.3, AC073389.1, AC073610.2, AC073896.4, AC074212.1, AC078909.1, AC079015.1, AC079305.1, AC079305.3, AC079313.2, AC079414.3, AC079447.1, AC080013.5,
AC080188.1, AC083862.2, AC084018.2, AC084809.1, AC084871.1, AC087239.1, AC087392.5, AC087521.3, AC087623.2, AC087741.1, AC090115.1, AC090360.1, AC090409.2, AC090559.2, AC090607.5, AC090630.1, AC091062.1, AC091271.1, AC091493.1, AC091564.2, AC092171.4, AC092279.1, AC092338.1, AC093484.2, AC093512.1,
AC097532.2, AC098614.1, AC099343.2, AC099541.1, AC100791.2, AC103591.3, AC103691.1, AC103794.1, AC103855.3, AC104389.5, AC104435.2, AC104506.1, AC104695.3, AC104777.1, AC105105.1, AC105105.4, AC106028.2, AC106732.1, AC106739.1, AC107375.1, AC108134.3, AC108142.1, AC108449.1, AC108681.1, AC110011.1,
AC110058.1, AC110769.2, AC112219.2, AC112236.2, AC114489.1, AC116021.1, AC116456.1, AC116667.1, AC120024.1, AC121338.1, AC121338.2, AC124276.1, AC125494.3, AC127024.2, AC130456.1, AC132872.2, AC135782.3, AC137735.1, AC138057.1, AC138207.4, AC139149.1, AC142472.1, AC144836.1, AC145285.6, AC242842.1,
AC242988.1, AC243585.1, AC243830.2, AC243960.3, AC244100.2, AC244453.2, AC245014.1, AC245014.3, AC245052.1, AC245100.1, AC254629.1, ACAA2, ACADM, ACAP3, ACAT2, ACBD3, ACBD5, ACBD7, ACCS, ACD, ACE2, ACHE, ACIN1, ACKR3, ACOD1,
ACOT13, ACP2, ACP5, ACRBP, ACSL3, ACSM5, ACSS2, ACTB, ACTBL2, ACTG1, ACTL6A, ACTMAP, ACTN3, ACTR2, ACTR3, ACTR8, ACVR1, ACVRL1, ADA2, ADAM10, ADAM12, ADAM28, ADAMTS1, ADAMTS10, ADAMTS3,
ADAMTS6, ADAMTS7, ADAMTS9, ADAMTSL2, ADAP1, ADAR, ADAT3, ADCY3, ADCY6, ADCY7, ADCYAP1, ADD1, ADD3, ADGRB1, ADGRD1, ADGRE1, ADGRE2, ADGRF3, ADGRG1, ADGRG5, ADGRL1, ADHFE1, ADI1, ADIPOR1, ADIPOR2,
ADM, ADNP2, ADORA1, ADORA3, ADPGK, ADPGK-AS1, ADPRM, ADSS2, AEBP2, AF127936.1, AF213884.3, AFG3L2, AFTPH, AGBL5, AGBL5-AS1, AGFG1, AGFG2, AGK, AGK-DT, AGL, AGMAT, AGO2, AGO3, AGPAT1, AGPS-DT,
AHCTF1, AHCYL2, AHDC1, AHRR, AHSA2P, AIF1, AIFM2, AIM2, AIMP1, AIP, AJ003147.2, AJUBA, AK1, AK3, AK3P3, AK8, AKAP10, AKAP11, AKAP13, AKAP2, AKAP3, AKAP7, AKIRIN1, AKNA, AKR1A1,
AKR1B10, AKR1D1, AKT3, AL008638.4, AL008718.2, AL021026.1, AL021578.1, AL022313.3, AL024474.2, AL031283.3, AL031289.1, AL031432.3, AL031687.1, AL033381.2, AL035458.2, AL049569.1, AL049796.1, AL050327.1, AL050344.1, AL078612.1, AL109936.2, AL109945.1, AL117335.1, AL121759.2, AL121760.1,
AL121761.1, AL121845.4, AL121890.3, AL122035.1, AL132801.1, AL133330.1, AL135818.1, AL135999.3, AL136131.3, AL136985.2, AL137060.3, AL137141.1, AL137220.1, AL137802.2, AL138733.2, AL138762.1, AL138767.1, AL138963.1, AL138966.2, AL138995.1, AL139193.1, AL139246.4, AL157786.1, AL157904.1, AL158151.3,
AL158832.1, AL160291.1, AL160408.3, AL161421.1, AL161668.4, AL161729.3, AL161756.1, AL161937.1, AL162400.1, AL353622.2, AL353708.1, AL353803.5, AL354674.1, AL354824.1, AL355075.3, AL355490.2, AL356488.2, AL357078.1, AL357314.1, AL359915.1, AL360012.1, AL360089.1, AL360182.2, AL360268.1, AL365181.1,
AL365434.1, AL391069.3, AL445531.1, AL449423.1, AL450468.1, AL499627.2, AL512598.1, AL513122.2, AL513327.1, AL513542.1, AL583810.2, AL590560.2, AL590666.3, AL591845.1, AL592211.1, AL592431.1, AL592494.2, AL596094.1, AL627171.1, AL645941.1, AL732292.2, ALCAM, ALDH1A2, ALDH1B1, ALDH3A2,
ALDH3B1, ALDOA, ALG10, ALG10B, ALG13, ALG1L10P, ALG2, ALG8, ALK, ALKBH3-AS1, ALKBH6, ALKBH8, ALOX15, ALOX5AP, ALOXE3, AMANZI, AMBN, AMBRA1, AMD1, AMHR2, AMIGO1, AMIGO2, AMMECR1, AMMECR1L, AMN1,
AMOT, AMOTL1, AMOTL2, AMPD2, AMPD3, AMPH, AMZ2, ANAPC13, ANAPC16, ANAPC5, ANG, ANGEL2, ANGPT4, ANGPTL4, ANK3, ANKEF1, ANKHD1, ANKRD11, ANKRD12, ANKRD17, ANKRD17-DT, ANKRD22, ANKRD28, ANKRD34A, ANKRD36,
ANKRD40, ANKRD42, ANKRD42-DT, ANKRD44, ANKRD50, ANKRD66, ANKUB1, ANLN, ANO10, ANO6, ANO7, ANP32A, ANP32B, ANPEP, ANTXR1, ANTXR2, ANXA2, ANXA5, ANXA6, ANXA7, AP000240.1, AP000355.1, AP000547.3, AP000721.2, AP000757.2,
AP000769.2, AP000786.1, AP000808.1, AP000892.1, AP000894.4, AP001160.2, AP001267.2, AP001372.1, AP001412.1, AP001437.1, AP001619.1, AP002478.2, AP002856.3, AP003119.1, AP003119.3, AP003392.4, AP003419.2, AP004609.3, AP005137.2, AP005901.2, AP1G1, AP1G2, AP1M2, AP1S2, AP1S3,
AP2A1, AP2M1, AP2S1, AP3B1, AP3B2, AP3D1, AP3M2, AP3S2, AP5M1, APBB1IP, APCDD1, APCDD1L, APEX1, APH1B, APOBEC3B, APOBR, APOD, APOH, APOL6, APOLD1, APPBP2, AQP1, AQP4-AS1, ARAP1, ARAP2,
ARAP2-AS1, ARC, ARF3, ARF4, ARF5, ARF6, ARFGEF1-DT, ARFGEF2, ARFIP1, ARHGAP10, ARHGAP15, ARHGAP21, ARHGAP22, ARHGAP24, ARHGAP25, ARHGAP27, ARHGAP31, ARHGAP31-AS1, ARHGAP4, ARHGAP40, ARHGAP45, ARHGAP5, ARHGAP9, ARHGDIB, ARHGEF1,
ARHGEF11, ARHGEF2, ARHGEF2-AS1, ARHGEF2-AS2, ARHGEF6, ARHGEF9, ARID1A, ARID1B, ARID2, ARID3A, ARID4B, ARID5A, ARID5B, ARIH1, ARK2N, ARL1, ARL11, ARL15, ARL2BP, ARL2BPP10, ARL4C, ARL5C, ARL6IP4, ARL6IP5, ARL6IP6,
ARL8B, ARMC10, ARMC2, ARMC3, ARMC8P1, ARMC9, ARMCX2, ARMCX4, ARMH1, ARPC2, ARPC3, ARPC5, ARPC5L, ARPP19, ARPP21, ARRB2, ARRDC2, ARRDC3, ARRDC3-AS1, ARRDC4, ARSB, ARSG, ASAP1, ASAP3, ASB2,
ASCC1, ASGR2, ASH1L, ASH1L-AS1, ASH2L, ASPH, ASPHD1, ASPHD2, ATAD2, ATAD3C, ATE1, ATF2, ATF3, ATF5, ATF6-DT, ATF7IP, ATG10, ATG13, ATG3, ATG4B, ATG7, ATIC, ATL1, ATL2, ATM,
ATN1, ATOH8, ATP11C, ATP1A1, ATP1A3, ATP2A2, ATP2B1, ATP2B4, ATP2C1, ATP5MC2, ATP5MGL, ATP5MGP3, ATP6AP1, ATP6V0A1, ATP6V0E2, ATP6V1A, ATP6V1B2, ATP6V1E1, ATP6V1E2, ATP6V1F, ATP6V1G2, ATP6V1G2-DDX39B, ATP8B3, ATP8B4, ATP9A,
ATXN1, ATXN2, ATXN2L, ATXN3, ATXN7L1, ATXN7L2, ATXN7L3, AURKA, AURKB, AUTS2, AVEN, AVL9, AVPR1B-DT, AXDND1, AXL, AZI2, AZIN1, B2M, B3GALNT2, B3GLCT, B3GNT5, B3GNT8, B4GALT6, B4GALT7, B4GAT1,
B4GAT1-DT, B9D2, BAALC, BACC1, BACE1, BAD, BAG4, BAIAP2, BAIAP2L1, BANK1, BARX1, BARX1-DT, BASP1, BASP1-AS1, BATF, BATF2, BATF3, BAX, BAZ2A, BAZ2B, BAZ2B-AS1, BBC3, BBIP1, BBLN, BBX,
BCAN-AS2, BCAR1, BCDIN3D, BCL10, BCL11A, BCL2, BCL2A1, BCL2L11, BCL2L12, BCL2L13, BCL2L2, BCL2L2-PABPN1, BCL3, BCL6, BCL7A, BCL9L, BCO1, BCO2, BCORL1, BCRP2, BCS1L, BEAN1-AS1, BECN1, BEST1, BEST2,
BEX2, BEX5, BFAR, BFSP1, BFSP2, BHLHE40, BHLHE40-AS1, BHLHE41, BICD1, BICDL1, BICRA, BICRA-AS2, BID, BIRC2, BIRC3, BLK, BLM, BLOC1S1, BLOC1S2, BLTP2, BLTP3A, BLTP3B, BLTP3B-DT, BLZF1, BMAL1,
BMF, BMI1, BMP1, BMP2K, BMP2K-DT, BMP4, BMPR1A, BNIP3L, BNIPL, BOD1L1, BOLA1, BOLA3, BOLA3-DT, BPHL, BPI, BPIFB4, BPIFC, BPNT1, BPTF, BRAF, BRCA1, BRCC3, BRD2, BRD3OS, BRD4,
BRD7, BRD8, BRD9, BRF2, BRI3, BRIX1, BRPF3, BRSK1, BRWD1, BRWD3, BST1, BTAF1, BTBD10, BTBD19, BTBD2, BTF3L4, BTG1, BTG2, BTG2-DT, BTG3-AS1, BTK, BTN2A1, BTN2A2, BTN2A3P, BTN3A2,
BTRC, BUB1B, BX284668.6, BZW2, C10orf67, C10orf95-AS1, C11orf91, C12orf42, C12orf57, C12orf75, C12orf76, C14orf93, C17orf58, C18orf54, C19orf12, C19orf81, C1D, C1GALT1, C1orf162, C1orf53, C1orf74, C1QA, C1QB, C1QL4, C1QTNF1,
C1QTNF5, C1QTNF6, C1RL, C1RL-AS1, C20orf96, C21orf58, C2CD2L, C2CD3, C2CD5, C2orf15, C2orf42, C2orf92, C3, C4orf17, C4orf33, C4orf51, C5AR1, C5AR2, C5orf15, C6orf136, C6orf141, C6orf47, C6orf62, C8orf33, C8orf44,
C9, C9orf163, C9orf72, C9orf85, CA11, CA13, CA14, CA5BP1, CAB39, CABLES1, CACNA1A, CACNA1D, CACNA2D4, CACNB1, CACNB3, CACNB4, CACNG2, CACNG8, CADM1, CALCR, CALM1, CALM2, CALML4, CALR, CAMK1,
CAMK1G, CAMK2B, CAMK2D, CAMK2G, CAMK2N1, CAMK4, CAMKK2, CAMSAP2, CAMSAP3, CAMTA1, CAND1, CANT1, CAPG, CAPN1, CAPN1-AS1, CAPN3, CAPN8, CAPN9-AS1, CAPRIN1, CAPS2, CAPZA2, CAPZB, CARD10, CARD11, CARD16,
CARD8, CARF, CARHSP1, CARHSP1-DT, CARMIL1, CARNMT1, CASC2, CASC3, CASK, CASKIN2, CASP1, CASP10, CASP4, CASP7, CASP8, CASP9, CASS4, CAST, CASTOR1, CATSPERE, CATSPERG, CAVIN3, CBFA2T2, CBFB, CBLL1,
CBR3-AS1, CBX3, CBX3P2, CBX5, CBX8, CC2D1B, CCDC136, CCDC14, CCDC144A, CCDC158, CCDC162P, CCDC171, CCDC184, CCDC28B, CCDC32, CCDC33, CCDC47, CCDC57, CCDC59, CCDC71L, CCDC77, CCDC83, CCDC85A, CCDC88B, CCDC88C,
CCDC97, CCK, CCKBR, CCL1, CCL13, CCL17, CCL19, CCL22, CCL24, CCL26, CCL3, CCL3-AS1, CCL3L3, CCL4, CCL4L2, CCN1, CCN3, CCN4, CCNB1IP1, CCND2, CCND2-AS1, CCND3, CCNG2, CCNH, CCNI,
CCNJL, CCNK, CCNL1, CCNT1, CCNYL1, CCR1, CCR10, CCRL2, CCSER1, CCT3, CCT5, CCT6A, CD101, CD163, CD163L1, CD1C, CD1E, CD2, CD200R1, CD22, CD244, CD248, CD274, CD276, CD28,
CD300E, CD300LB, CD33, CD36, CD37, CD40, CD44, CD53, CD55, CD58, CD59, CD70, CD72, CD74, CD82, CD84, CD86, CD8A, CDC20B, CDC23, CDC25A, CDC25B, CDC25C, CDC27, CDC40,
CDC42, CDC42BPA, CDC42EP4, CDC42EP5, CDC42SE1, CDC42SE2, CDC50A, CDCA2, CDH13-AS2, CDH22, CDH5, CDHR3, CDK1, CDK12, CDK13, CDK16, CDK17, CDK18, CDK19, CDK4, CDK5RAP2, CDK6, CDK6-AS1, CDK8, CDK9,
CDKL1, CDKL3, CDKN1A, CDKN1B, CDKN2A, CDKN2AIP, CDKN2B-AS1, CDKN2C, CDKN3, CDR2, CDT1, CDV3, CDYL, CDYL-AS1, CEACAM16-AS1, CEACAM19, CEACAM21, CEACAM4, CEBPA, CEBPA-DT, CEBPB-AS1, CEBPE, CELA2B, CELF1, CELF2,
CELF4, CELF6, CENATAC, CENPK, CENPP, CENPT, CEP112, CEP131, CEP164, CEP170, CEP295NL, CEP350, CEP41, CEP57L1, CEP63, CEP85, CEP85L, CEP95, CEPT1, CEROX1, CERS5, CERS6, CERT1, CES1, CETN3-AS1,
CFAP161, CFAP210, CFAP251, CFAP418, CFAP45, CFAP46, CFAP61, CFAP68, CFAP74, CFAP91, CFAP95-DT, CFAP97D1, CFL1, CFLAR, CFLAR-AS1, CFP, CGGBP1, CGN, CHAF1A, CHCHD7, CHCT1, CHD2, CHD5, CHD9, CHD9NB,
CHEK1, CHEK2, CHI3L2, CHIC2, CHID1, CHILL1, CHIT1, CHML, CHN1, CHP1, CHRAC1, CHRDL2, CHRM3, CHRNA2, CHRNA3, CHST12, CHST15, CHST2, CHST7, CHTF18, CIART, CIC, CIITA, CIR1P3, CIRBP,
CIRSR, CISD3, CIZ1, CKB, CKLF, CKS1B, CLASP1, CLASP2, CLASRP, CLCN2, CLDN2, CLDN23, CLDN4, CLDN7, CLDND1, CLEC10A, CLEC2L, CLEC4A, CLEC4C, CLEC4E, CLEC4G, CLEC7A, CLECL1P, CLHC1, CLIC1,
CLIC4, CLIP1, CLIP2, CLIP4, CLLU1-AS1, CLMN, CLMP, CLN3, CLN6, CLN8, CLN8-AS1, CLPSL2, CLSTN3, CLTC, CLTCL1, CLVS2, CMAHP, CMAS, CMBL, CMC1, CMC2, CMC4, CMKLR1, CMTM3, CMTM7,
CNEP1R1, CNIH1, CNIH4, CNKSR3, CNN2, CNN3, CNNM4, CNOT12, CNOT2, CNOT6, CNOT6L, CNTNAP1, CNTNAP2, COG1, COG4, COL11A2P1, COL12A1, COL14A1, COL1A1, COL22A1, COL24A1, COL27A1, COL4A6, COL5A1, COL6A1,
COL6A3, COL7A1, COL8A1, COMMD1, COMMD3, COMMD3-BMI1, COMMD5, COMMD6, COMP, COP1, COPB1, COPS7A, COPZ1, COQ10A, COQ2, COQ5, COQ8A, COQ8B, CORO1C, CORO2A, COTL1, COX15, COX17, COX18, COX19,
COX20, COX5B, COX7A2L, CP, CPB1, CPD, CPEB2, CPEB2-DT, CPEB3, CPLX2, CPM, CPNE2, CPNE8, CPT1C, CPT2, CPVL, CPXM1, CRABP2, CRACDL, CRACR2B, CRADD, CRBN, CRCP, CREB3L1, CREB5,
CREBL2, CREM, CRIP1, CRIPT, CRK, CRKL, CRLF1, CRTAM, CRTAP, CRTC2, CRX, CRYBB2, CRYBG2, CRYGEP, CRYZL1, CSAD, CSE1L, CSF1, CSF1R, CSF2RA, CSF2RB, CSGALNACT1, CSK, CSNK2A2, CSNK2B,
CSRNP1, CSRNP2, CSRNP3, CSRP1, CST9, CSTB, CSTF1, CSTPP1, CT45A1, CT62, CTB-30L5.1, CTBP2, CTDNEP1, CTDSP2, CTDSPL, CTH, CTNNB1, CTNND1, CTNS, CTPS1, CTSB, CTSC, CTSH, CTSK, CTSZ,
CTTN, CTTNBP2, CUEDC1, CUEDC2, CUL1, CUL2, CUL3, CUL4B, CUL7, CUTC, CWF19L1, CX3CL1, CXCL16, CXCL2, CXCR2, CXCR4, CXXC1, CYB561, CYB561A3, CYBB, CYCSP23, CYP1B1-AS1, CYP26B1, CYP2A7, CYP2AB1P,
CYP2E1, CYP39A1, CYP4X1, CYREN, CYRIB, CYTH1, CYTH2, CYTOR, DAAM1, DAB2, DACH1, DACT1, DACT3-AS1, DAD1, DAGLB, DANT2, DAP, DAP3, DAPK1, DAPK2, DARS1, DARS1-AS1, DAXX, DBF4P2, DBF4P3,
DBN1, DBP, DBT, DCAF10, DCAF12, DCAF6, DCAF8-DT, DCDC2, DCHS1, DCN, DCP1B, DCSTAMP, DCTN4, DCTPP1, DCUN1D1, DCUN1D2, DCUN1D3, DCUN1D4, DDB1, DDI2, DDIT4-AS1, DDN, DDX1, DDX39B, DDX39B-AS1,
DDX3X, DDX42, DDX5, DDX59, DDX6, DDX60L, DEDD, DEGS1, DENND10, DENND1A, DENND1B, DENND2B, DENND2D, DENND3, DENND3-AS1, DENND4B, DENND4C, DENR, DEPDC4, DGCR8, DGKA, DGKG, DGLUCY, DHFR, DHPS,
DHRS12, DHRS13, DHRS9, DHX29, DHX30, DHX32, DHX33, DHX38, DHX8, DIAPH2, DICER1, DIP2A, DIP2B, DIPK2A, DIXDC1, DKK2, DKK3, DLAT, DLC1, DLD, DLEC1, DLEU2, DLG3, DLG4, DLGAP1,
DLGAP4, DLGAP5, DLK2, DLX3, DMAC2L, DMBT1L1, DMC1, DMD, DMP1-AS1, DMRT3, DMWD, DMXL2, DNAAF1, DNAH14, DNAI1, DNAJB1, DNAJB12, DNAJB2, DNAJB4, DNAJB5, DNAJB6, DNAJC13, DNAJC19, DNAJC21, DNAJC22,
DNAJC25, DNAJC25-GNG10, DNASE1L3, DNASE2, DNM1, DNM1L, DNM2, DNMT3A, DNTTIP1, DOCK10, DOCK11, DOCK2, DOCK3, DOCK8, DOK2, DOK3, DOK4, DOK7, DOLK, DPAGT1, DPF1, DPF3, DPH3, DPH5, DPP4,
DPP9, DPY19L1, DPY19L3, DPYSL2, DRAM1, DRAM2, DRC1, DRC10, DRC11L, DRC9, DRD2, DRG1, DSCAML1, DSE, DST, DSTN, DSTYK, DTD1, DTNA, DUOX2, DUS2, DUSP1, DUSP10, DUSP15, DUSP16,
DUSP2, DUSP22, DUSP3, DUSP5, DUSP6, DXO, DYM, DYNC2H1, DYNLL2, DYNLRB2, DYNLT1, DYNLT2, DYNLT3, DYNLT4, DYRK1A, DYRK2, DYRK4, DZIP1L, E2F2, E2F3, E2F5, E2F6, EAF2, EBAG9, EBF1,
EBF4, ECE1, ECHDC1, EDARADD, EDDM13, EDEM1, EEA1, EEF1A1, EEF1DP1, EEF2, EEIG1, EEIG2, EFCAB13, EFCAB14, EFCAB5, EFHB, EFHC1, EFL1, EFNA3, EFNA5, EFR3A, EGLN1, EGR1, EGR3, EHBP1,
EHBP1-AS1, EHD1, EI24, EID2, EIF1, EIF1B, EIF2A, EIF2AK1, EIF2AK4, EIF2B5, EIF3D, EIF3E, EIF3H, EIF4A1, EIF4A2, EIF4E3, EIF4EBP1, EIF4ENIF1, EIF4G2, EIF4G3, EIF4H, EIF5, ELAC1, ELAVL4, ELF1,
ELF4, ELFN2, ELK3, ELK4, ELL2, ELMO1, ELMO2, ELN, ELOVL1, ELOVL6, ELP3, ELP5, ELSPBP1, EMD, EMILIN2, EML2, EMP3, EMSY, EMSY-DT, ENAH, ENC1, ENDOV, ENGASE, ENKUR, ENO1,
ENO1-AS1, ENO3, ENOSF1, ENPP2, ENPP3, ENSA, ENSG00000004866, ENSG00000063587, ENSG00000105793, ENSG00000115239, ENSG00000120709, ENSG00000125695, ENSG00000133961, ENSG00000141858, ENSG00000142539, ENSG00000145391, ENSG00000149557, ENSG00000151067, ENSG00000152926, ENSG00000156273, ENSG00000158169, ENSG00000158747, ENSG00000159216, ENSG00000163156, ENSG00000165121,
ENSG00000166272, ENSG00000166848, ENSG00000171570, ENSG00000174840, ENSG00000177337, ENSG00000177822, ENSG00000179038, ENSG00000181222, ENSG00000182621, ENSG00000183122, ENSG00000185168, ENSG00000186047, ENSG00000186152, ENSG00000186184, ENSG00000186448, ENSG00000196295, ENSG00000196301, ENSG00000196605, ENSG00000196951, ENSG00000197364, ENSG00000197912, ENSG00000198923, ENSG00000201581, ENSG00000202249, ENSG00000202360,
ENSG00000203497, ENSG00000203706, ENSG00000203804, ENSG00000204053, ENSG00000204055, ENSG00000204529, ENSG00000204709, ENSG00000205534, ENSG00000206828, ENSG00000212572, ENSG00000213016, ENSG00000213089, ENSG00000213160, ENSG00000213391, ENSG00000213452, ENSG00000213561, ENSG00000213630, ENSG00000213888, ENSG00000214189, ENSG00000214264, ENSG00000214283, ENSG00000214900, ENSG00000215440, ENSG00000215478, ENSG00000215483,
ENSG00000215785, ENSG00000216775, ENSG00000217094, ENSG00000217488, ENSG00000217746, ENSG00000217801, ENSG00000217825, ENSG00000219993, ENSG00000220204, ENSG00000220267, ENSG00000220412, ENSG00000221990, ENSG00000222736, ENSG00000223401, ENSG00000223475, ENSG00000223478, ENSG00000223653, ENSG00000223721, ENSG00000223725, ENSG00000223741, ENSG00000223815, ENSG00000224012, ENSG00000224063, ENSG00000224086, ENSG00000224157,
ENSG00000224220, ENSG00000224311, ENSG00000224352, ENSG00000224565, ENSG00000224614, ENSG00000224727, ENSG00000224856, ENSG00000225063, ENSG00000225142, ENSG00000225255, ENSG00000225370, ENSG00000225511, ENSG00000225642, ENSG00000225675, ENSG00000225885, ENSG00000225918, ENSG00000225938, ENSG00000225978, ENSG00000226212, ENSG00000226419, ENSG00000226515, ENSG00000226536, ENSG00000226580, ENSG00000226773, ENSG00000226853,
ENSG00000226864, ENSG00000227014, ENSG00000227028, ENSG00000227245, ENSG00000227679, ENSG00000227742, ENSG00000227835, ENSG00000227946, ENSG00000228007, ENSG00000228043, ENSG00000228044, ENSG00000228065, ENSG00000228095, ENSG00000228175, ENSG00000228242, ENSG00000228265, ENSG00000228393, ENSG00000228432, ENSG00000228512, ENSG00000228624, ENSG00000228626, ENSG00000228667, ENSG00000228687, ENSG00000228737, ENSG00000228791,
ENSG00000228956, ENSG00000229017, ENSG00000229228, ENSG00000229291, ENSG00000229358, ENSG00000229539, ENSG00000229582, ENSG00000229647, ENSG00000229785, ENSG00000229931, ENSG00000229947, ENSG00000230003, ENSG00000230098, ENSG00000230105, ENSG00000230185, ENSG00000230313, ENSG00000230530, ENSG00000230585, ENSG00000231027, ENSG00000231294, ENSG00000231409, ENSG00000231467, ENSG00000231471, ENSG00000231711, ENSG00000231743,
ENSG00000231856, ENSG00000232065, ENSG00000232096, ENSG00000232104, ENSG00000232162, ENSG00000232220, ENSG00000232296, ENSG00000232412, ENSG00000232504, ENSG00000232559, ENSG00000232618, ENSG00000232713, ENSG00000232791, ENSG00000232903, ENSG00000233111, ENSG00000233396, ENSG00000233509, ENSG00000233529, ENSG00000233547, ENSG00000233626, ENSG00000233639, ENSG00000233672, ENSG00000233797, ENSG00000233858, ENSG00000233937,
ENSG00000234076, ENSG00000234142, ENSG00000234193, ENSG00000234261, ENSG00000234353, ENSG00000234494, ENSG00000234496, ENSG00000234521, ENSG00000234688, ENSG00000234717, ENSG00000234761, ENSG00000234771, ENSG00000234961, ENSG00000234962, ENSG00000235044, ENSG00000235058, ENSG00000235147, ENSG00000235369, ENSG00000235371, ENSG00000235647, ENSG00000235734, ENSG00000236021, ENSG00000236090, ENSG00000236269, ENSG00000236318,
ENSG00000236352, ENSG00000236540, ENSG00000236648, ENSG00000236807, ENSG00000236813, ENSG00000237021, ENSG00000237054, ENSG00000237073, ENSG00000237074, ENSG00000237138, ENSG00000237294, ENSG00000237298, ENSG00000237352, ENSG00000237358, ENSG00000237417, ENSG00000237419, ENSG00000237428, ENSG00000237522, ENSG00000237525, ENSG00000237557, ENSG00000237637, ENSG00000237642, ENSG00000237753, ENSG00000237786, ENSG00000237797,
ENSG00000237980, ENSG00000238018, ENSG00000238045, ENSG00000238094, ENSG00000238266, ENSG00000239293, ENSG00000239332, ENSG00000239523, ENSG00000239641, ENSG00000239911, ENSG00000240050, ENSG00000240695, ENSG00000240875, ENSG00000241673, ENSG00000242142, ENSG00000242244, ENSG00000242444, ENSG00000243766, ENSG00000243810, ENSG00000244065, ENSG00000244627, ENSG00000244668, ENSG00000244717, ENSG00000245156, ENSG00000245261,
ENSG00000245322, ENSG00000245526, ENSG00000245552, ENSG00000245694, ENSG00000245904, ENSG00000246334, ENSG00000246889, ENSG00000247199, ENSG00000247699, ENSG00000248101, ENSG00000248459, ENSG00000248727, ENSG00000248884, ENSG00000248996, ENSG00000249069, ENSG00000249085, ENSG00000249249, ENSG00000249330, ENSG00000249410, ENSG00000249840, ENSG00000249898, ENSG00000249942, ENSG00000250222, ENSG00000250346, ENSG00000250354,
ENSG00000250508, ENSG00000250622, ENSG00000250644, ENSG00000251317, ENSG00000251435, ENSG00000251464, ENSG00000251508, ENSG00000251635, ENSG00000251648, ENSG00000251675, ENSG00000252139, ENSG00000252569, ENSG00000252719, ENSG00000252804, ENSG00000253111, ENSG00000253125, ENSG00000253133, ENSG00000253237, ENSG00000253320, ENSG00000253355, ENSG00000253383, ENSG00000253552, ENSG00000253553, ENSG00000253582, ENSG00000253665
